Organism: Homo sapiens
Source: DisGeNET, curated associations
Class: Disease or Syndrome; Congenital Abnormality

Associated genes (6):
- VRK1 (VRK serine/threonine kinase 1): score 0.72; CTD, GENOMICS_ENGLAND, ORPHANET; 4 papers
- EXOSC3 (exosome component 3): score 0.68; CTD, GENOMICS_ENGLAND, ORPHANET; 1 papers
- RARS2 (arginyl-tRNA synthetase 2, mitochondrial): score 0.31; ORPHANET; 1 papers
- EXOSC9 (exosome component 9): score 0.30; ORPHANET; 1 papers
- EXOSC8 (exosome component 8): score 0.30; ORPHANET; 1 papers
- TSEN54 (tRNA splicing endonuclease subunit 54): score 0.30; ORPHANET; 1 papers

Disease: Pontocerebellar Hypoplasia Type 1
UMLS: C1843504
